Organism: Homo sapiens
Source: Harmonizome dataset TargetScan Predicted Nonconserved microRNA Targets
Set type: microRNA
Association: target gene-microRNA associations predicted using nonconserved miRNA seed sequences
Measurement: association by computational motif search

Genes (972):
RUMY4, CD164, MEIOB, DDHD1, VIRMA, PAK1, TMEM232, RAB24, ACP3, CTSW, TNN, TTC31, C17orf67, KLHL18, AZI2, EBF1, MPIG6B, LYZL1, NSL1, LYZL2, ODAPH, APOC2, TMEM178A, NRIP2, DCHS2,
RUMY2, RUMY1, SLC31A1, NCOR1, ZNF286B, MS4A1, RBM24, SPTSSB, ALDH3B2, XPO4, GLYAT, FAM162B, PPP1R11, SIGLEC1, PLEKHA1, P4HA1, DROSHA, C7orf25, IFI6, ALAD, STRADA, SHOX, FKBP7, INTS13, SPI1,
IL1RAP, FUT8, PIGK, ACSS3, PTGER3, CDADC1, PGBD1, HHEX, ERVMER34-1, CHAT, ZNF175, CHN2, TFG, KCNJ6, NHEJ1, RPAP2, AK9, ZWINT, OSBPL1A, GIN1, NRSN2, ADIRF, PAQR4, SIAH3, CSF3R,
ITLN1, SCGN, COL4A4, TAS2R20, KLRC3, LYRM4, KANSL1L, CCK, TXNL4B, RABL6, ADGRG4, HUNK, UHRF2, GFRA4, PXMP4, IRF9, GLRX3, COL11A2, GEMIN7, SYBU, LAGE3, NEK10, SZT2, IL12RB1, TRIM61,
TMTC1, KIF19, HSPB2, NIPAL4, WFDC1, HSPB7, MAG, PRRG1, FBXO44, ERBB3, RALB, PXDN, SLC6A2, DUOX1, RPRD1B, CYRIA, ABCC12, BBOF1, ALPI, ZNF462, MARK4, LOC100507462, MESD, RBM22, GPT2,
POU2F2, COMMD7, MYO1F, GFAP, SLC39A2, NID1, CSNK2A1, CSDC2, PANK1, GPR84, MEFV, ATP1A2, GMPR2, SLC34A2, ANO6, DAZAP2, SCNN1G, SLC1A4, PRKAG3, PSMD9, WFDC8, TBC1D30, MUCL3, FAM43B, TMC2,
DYDC2, HIF3A, GPR26, NIP7, RAD51D, MYO10, RGS4, ADRA1A, BCO2, TSSC4, LRRC38, GPR173, ATP11B, RAD51B, VCL, EFNA5, EFCAB5, KLF15, UPK1A, CHEK1, RUSC1, LRCH1, RFT1, RBP1, GGA2,
SUMF2, ADGRF1, MROH8, CYP4A11, ATP8A2, NR4A3, ABCC1, KCNIP1, TRAK2, RDH11, PRRT1, CDKAL1, GAD1, RPL32, MYO7B, EGF, DEPDC5, ZC3HAV1, ZNF71, OGG1, ZC4H2, APOA5, ALDH3B1, NR3C1, LOC100506688,
APBB1, TMEM52B, HYAL3, FRMD8, ITGA2B, RAB3D, PTGDR, AIRIM, STAU1, ABCE1, MYOD1, ANKRD27, FGFR4, NACC1, ACKR2, PRKCI, APOL6, TMEM53, SHE, UTP25, HIPK4, KY, CDC42EP1, DAG1, ALOX15,
MATN3, FGD2, PCDHB11, KCNJ3, ZFHX2, ACADSB, SIGLEC11, OR11A1, DPM2, STMP1, NKAPD1, NTN1, PTGR3, PLAC8, LYN, TMT1B, RNASE13, ZDHHC9, DMRT1, CHRNB4, SIRPG, CLCF1, FCAR, FEM1A, UPK3BL1,
SULT1E1, ZC3H12C, POLR1G, DTX4, PRIM2, BORCS8, ERLEC1, TCF7L1, UTP20, ESYT1, GYPA, PABIR3, SLC39A11, ZNF785, LEPROT, ALDH1B1, SYNE1, MBD3, POLR2J3, AARSD1, BCL9L, ATP6V0D2, GTPBP3, RBM19, LDAF1,
MYOZ2, RHO, SIRT3, TRIM73, GSTM4, VPS26B, AKIP1, EIF3J, ASB16-AS1, GNAO1, NUDT15, PDZD7, PPEF2, CCDC167, SNTN, IL18BP, RNF138, SP5, PIK3R6, TRIM74, ARL17A, MILR1, IL6R, KCNJ11, CYP4F11,
MS4A10, KLHL20, UAP1L1, PPT2, ZNF747, ADAMTSL5, PTGES, ZNF793, SINHCAF, SNX20, GAL3ST4, H6PD, BDH2, SLC29A3, ZMYM3, SIGLEC14, LMNTD1, TSPAN16, PITPNA, DBR1, TSEN2, PPID, NDUFV3, AFDN, LRRC47,
CNKSR2, TCTN2, DUOX2, DRC8, COX6B2, RPS27L, CPM, FBXO27, CNGA2, MXI1, FAM20A, GART, TMEM97, XRCC5, ATG2A, ZNF777, DNPEP, CLEC17A, ZNF726, MRTO4, ZKSCAN7, DNAJC19, C4orf51, TCEANC2, EXOSC6,
GLB1L3, RBM48, ARL5A, F2RL2, TINAGL1, CLDN9, ERVFRD-1, MIEF2, PRR30, DCDC1, HADHA, CENPH, ZNF564, FANCD2, TRIM64, FYRD1, ZNF667, UGDH, GPR153, C22orf46P, SBNO2, VPS26C, RPP30, TTC21B, SEC14L5,
SLC19A4P, STRA6, PPP2R1A, MTFMT, CREG1, EMILIN3, TRIM64B, ARAP1, GPR156, ZNF468, FIBCD1, TAT, PLGLB1, ANKS1B, SLC6A5, C1orf210, SPATA33, STMN1, PHOSPHO1, USP28, ZNF417, ZNF69, MRPL44, USP38, GNPTAB,
NTRK3, PLGLB2, PSPH, HLX, G6PD, RHPN2, MIMS1, PLPP4, GCNT4, LPCAT3, GRHL3, ACBD4, TMPRSS6, MISO1, SYS1, SERPINB9, SRFBP1, TMEM132D, MAGEB6, CPLX4, MYO1C, RBM34, ARIH2, MYO1D, LSM5,
CYP4V2, IGSF8, UPK2, SLC16A4, MLANA, RNF135, BLOC1S3, AFMID, C2orf72, RASD1, SPN, TMEM115, ZNF716, ZFYVE28, RNF207, IFFO2, ZNF528, SLC25A31, CXCL10, QRSL1, NUGGC, TRIM5, MMD2, THBS1, LINC02860,
ZNF431, LOC391003, WARS1, MEST, C17orf75, PRND, ZFP64, PRAMEF19, PHETA2, TMEM68, PIGW, ATP11AUN, ZNF709, ZNF816-ZNF321P, CCDC8, MAPK8IP1, TIMM50, KLHL30, MAP1LC3C, PAICS, FLCN, ARHGEF7, PEAK3, ZNF501, NEK2,
STXBP1, SLC29A1, APBB2, SFR1, RHOJ, CCL16, ZXDA, PCTP, ZNF598, CYSRT1, RIT1, ABRA, UTP11, ZNF20, PHLPP2, PPIL3, TIMP4, RNF26, GATD1, ZNF572, NOD1, TRIM16L, ZNF70, ARPIN, ADAMTS4,
EDA, TDRKH, TMEM106A, PIM1, EIF2AK2, LINC01465, EIF4B, ESCO2, TOR4A, EEF2K, PNMA2, FAM131C, ASB16, CEP20, BCKDHB, CGNL1, ZNF253, FREM2, CES5A, DVL1, SYT11, MED18, LRTOMT, RTCA, MYEOV,
HJURP, NNAT, SPSB4, ARL5B, TRIM16, SLC12A8, GIGYF2, AUNIP, ADIPOQ, SLC11A2, FANCE, NCEH1, TCF7, DBNDD1, HOXB8, ANKRD13C, CACNG7, POMT2, SKA1, IGF2BP1, MBOAT1, ZNF626, DNAJC14, KLK7, EPB41L4A,
OSBPL11, KIAA1549, KLF2, SPATA6L, FGFR1OP2, PCBD2, SSR3, GLDN, ZNF595, MTHFSD, KIF16B, C19orf12, UBR2, KIAA1210, TXNDC17, MDM2, THEM4, CRIPTO, MUC21, VPS13B, SYP, CYP1A2, C1orf174, NHLRC1, TNFSF9,
SNAPC1, MCF2L2, MSS51, ZSWIM7, TES, RASGRP4, LOC100130357, ANKEF1, SP140L, STARD4, RPP14, MMACHC, AKT1S1, IFT74, FRMPD4, APOL1, GOLGA6L1, PGAM5, ALKBH4, TMT1A, CYP2B6, VASH2, LTBP2, HIGD1A, CHMP1B,
LLGL1, FEZ1, DUSP22, PCBD1, C16orf54, SIPA1L3, NDRG3, DEDD, TP53TG3C, SRGAP1, APOBEC3F, ATP6V1G2, GPSM1, GPM6B, TNFSF10, TNFRSF9, ZNF835, GPR37L1, ARSD, USP40, TP53TG3B, CCDC34, ETFBKMT, GOLGA6L6, ZMYM6,
SUSD5, SIRT5, CAMLG, WDR55, COG5, PAX8, KRABD4, CPLX3, CNEP1R1, CCDC120, LINC02897, NFASC, MPPED1, SRPRA, GFRAL, GBP4, DTD2, STK17B, DIAPH2, AMER3, SPCS2, FRG2C, SPCS3, NUTM2D, CLDN10,
RHOF, GBP6, GSDMA, ANKS4B, ZBTB3, PIN4, CYP20A1, SPOCK2, C9orf78, SPRYD7, TIGD6, POLR2J2, ZNF543, MTMR12, TMPRSS11BNL, CCDC122, PRKCG, CNTLN, TAF8, ATF7IP2, DESI1, HSD17B13, ERO1A, PCDHB16, LPIN3,
TSPAN31, ZNF473, MS4A4A, EID2B, DFFB, FAIM2, ZNF609, GLI3, ZNF365, TAPBP, SCARF1, RPS6KL1, KRTAP8-1, CASP8, SFXN3, MYO16, PRORP, KLRD1, R3HDM2, LETM1, CAST, PRSS23, SAV1, DUSP10, IRAK3,
MMRN1, TMEM184C, G6PC1, TMEM151A, GPI, SP8, NALF2, LOC100130705, TERF2, DLST, ALG1, FAM86C1P, MANSC1, CCL26, DNAJC8, DOT1L, CDKN1A, F11R, U2AF2, QPCTL, OR4N4, ACOT8, CD34, ZBTB47, TRAF4,
PNO1, PLEKHA7, SYNDIG1, TMEM198, YWHAQ, PRR5-ARHGAP8, TBCCD1, BTF3L4, ACTMAP, MUM1, ZC3H12D, EEF2KMT, ARHGAP8, ARMC8, DOK4, RORC, NME1, CDK2AP1, DPM3, GNL3L, ANKRD54, GMIP, STEEP1, NFIC, TMEM255A,
TANGO2, ARRB2, NES, SLC46A3, TOMM40L, RNF213, CX3CL1, SLC36A2, HPDL, RFTN2, AJUBA, XYLT1, SUCLG2, PLEKHA8, NUTM2G, PSORS1C1, PAQR7, HAUS5, HSD3B7, JAK3, CSMD3, S1PR2, SERAC1, MAST3, APOL2,
HYCC1, CYTH2, AASS, POLR2D, CACNB1, S100A7A, C1orf198, NIPAL3, PHACTR4, ABHD18, TXNDC12, SLC8A1, HOPX, BAZ2B, SCG2, PSMC2, GYG2, LRRC3, GNS, NHLRC4, DUSP18, ZKSCAN8, KIAA0825, FAM86B1, STX1A,
CIITA, NTM, CORO2B, FKBP5, DPPA4, OGFOD1, PYCR3, SLA2, AP3B2, PFAS, MXRA5, PEX2, ELF5, NUDT19, FZD2, RPA1, PTPA, RRP15, TBX15, ZNF234, PI3, SLC25A45, CCL22, VPS25, DAND5,
HAUS3, ZNF48, CPSF2, NUP214, HGH1, SPATS2L, CALD1, A1BG, ACAD10, AQP2, ABHD17B, PSTPIP2, GTF2E1, RETREG2, SCUBE1, UFSP1, EOGT, SMC5, GCFC2, DMRT2, C1orf105, BCAT1, SNRNP27, KRT86, ARSB,
SARDH, PAIP2B, CEACAM8, SPRYD4, CYP51A1, PAPOLG, VAV2, PDPN, UBA52, FOXL2NB, CD28, ARHGAP11A, CNRIP1, MYLK3, EIF1AD, ZNF695, PRKG2, PKP2, SALL2, APLN, NIPA2, SHLD1, MPV17L, SLC35E2A, TVP23C,
EPS15L1, CD53, PARPBP, SVBP, GOLM2, PDE6A, FRG2, RPUSD4, KIAA1143, ZNHIT6, PDLIM3, YTHDF2, SLU7, ZNF649, RSL1D1, CDC20B, LETM2, LURAP1, XPNPEP2, SUCLA2, ALS2, ZNF713, PDE7B, MSMO1, CARHSP1,
DHX35, HACD2, PRR14, CDIN1, DNMBP, REX1BD, TATDN3, ZFP3, PRICKLE1, THAP3, TOMM20, RNF41, PLEKHA5, PATE3, JPH1, TBXA2R, OR51E1, SLC6A19, WNT10B, FDXACB1, MIS12, PSMB2, ZNF329, MYORG, SACK1H,
CLDN11, INPP5K, RPRD2, ENPP6, TMX1, VSIG10L, SOX5, ABCG4, NONO, ZNF654, LHPP, GPR4, FASN, TRIM58, AADACL3, ASPG, ZNF566, AFF2, FOXRED2, GPKOW, TXNDC15, ZNF772, MRS2, CNBP, CRISPLD2,
SAMD12, LRRC10, RIPPLY3, WDR47, GPC6, HBA2, FTO, ATG16L1, SCGB1C1, SIRPB1, FAM204A, SMU1, ACSL6, CORO1A, GRM6, WDR64, KLF1, KMT5A, CFAP418, KATNAL2, KLF3, RBM23

Gene list: hsa-miR-3689a-3p
Link: http://www.targetscan.org/cgi-bin/targetscan/vert_70/targetscan.cgi?mirg=hsa-miR-3689a-3p
